GO term: respiratory chain complex II (succinate dehydrogenase)
Species: Aspergillus nidulans FGSC A4
Database: Gene Ontology annotations
Description: A part of the respiratory chain, containing the four polypeptide subunits of succinate dehydrogenase, flavin-adenine dinucleotide and iron-sulfur. Catalyzes the oxidation of succinate by ubiquinone. Connects the TCA cycle with the respiratory chain.
Identifier: GO:0045273
Parent terms: is a membrane protein complex; is a respiratory chain complex; is a oxidoreductase complex
Aspect: cellular component
Evidence codes: IBA biological aspect of ancestor; IEA electronic annotation

Genes annotated directly (3):
- ANIA_00896 (CybS family protein): part of, IBA
- ANIA_08793 (protein carC): part of, IBA
- ANIA_02916 (succinate dehydrogenase): part of, IBA; IEA
